Organism: Nakaseomyces glabratus CBS 138
Source: Gene Ontology annotations
Aspect: biological process
Evidence codes: IEA electronic annotation

Genes annotated directly (2):
- CAGL0F02959g: acts upstream of or within, IEA
- CAGL0M02035g: acts upstream of or within, IEA

Further genes annotated to more specific terms (1):
CAGL0D01716g

GO term: translesion synthesis
The replication of damaged DNA by synthesis across a lesion in the template strand; a specialized DNA polymerase or replication complex inserts a defined nucleotide across from the lesion which allows DNA synthesis to continue beyond the lesion. This process can be mutagenic depending on the damaged nucleotide and the inserted nucleotide.
Identifier: GO:0019985
Synonyms: bypass DNA synthesis
Parent terms: is a DNA damage tolerance; is a DNA synthesis involved in DNA replication
Child terms with annotated genes: error-prone translesion synthesis (1); error-free translesion synthesis (1)
